GOBP_NEGATIVE_REGULATION_OF_CELL_SUBSTRATE_JUNCTION_ORGANIZATION
Homo sapiens, MSigDB 2026.2.Hs, GO biological process

negative regulation of cell-substrate junction organization

Exact source: GO:0150118

Members (21):
ACVRL1, APOD, ARHGAP6, CAPN2, CLASP2, CORO1C, CUL5, DLC1, DMTN, DUSP22, FAM107A, ITGB1BP1, MMP14, PHLDB2, PTEN, RAB40A, RAB40C, RCC2, RNF7, SRC, THBS1
